Organism: Homo sapiens
Source: Rat Genome Database disease ontology annotations
Evidence codes: IAGP association of genotype and phenotype

Genes annotated directly (4):
- MYO18B (myosin XVIIIB): IAGP from ClinVar PMID:28492532
- AIPL1 (AIP like 1 HSP90 co-chaperone): IAGP from ClinVar PMID:28492532
- ODAD1 (outer dynein arm docking complex subunit 1): IAGP from ClinVar PMID:25741868
- GRIP1 (glutamate receptor interacting protein 1): IAGP from ClinVar; IAGP from OMIM; IAGP from ClinVar PMID:21383172; 3 more

Genes annotated directly: IAGP from ClinVar (10):
ADAMTS14, BCLAF1, BORCS6, GNB5, LSM10, MED23, MPC1, TLCD3A, WDR81, ZXDA

Disease: Fraser syndrome 3
A Fraser syndrome that has material basis in homozygous or compound heterozygous mutation in the GRIP1 gene on chromosome 12q14.3.
Identifier: DOID:0111406
Synonyms: FRASRS3
Parent terms: is a Fraser syndrome
